GTF2IRD2B (GTF2I repeat domain containing 2B)
Homo sapiens, ChEA3 tissue library, urinary

Content: genes co-expressed with the factor in samples of this tissue

Co-expressed genes (300):
SLC27A1, CCDC40, ZNF827, CROCC, TSPOAP1, LUC7L, ZNF135, RP11-124L9.2, MYO15B, AP000347.2, AOPEP, ZNF785, CPAMD8, SGSM2, LMBR1L, RP11-848G14.5, NPIPA1, HIF3A, RBM6, TTC28, ZNF44, LMF1, ICA1L, NAIP, RERE,
MZF1, GABBR1, SETBP1, SSPOP, ITFG2, H6PD, RBM5, TTLL3, CSAD, CACNA1H, CSTPP1, MCF2L, ZSCAN18, ZNF439, NPIPB5, ECHDC2, GPR173, TRIM56, RSRP1, PILRB, MUM1, CIRBP, PLA2G4B, RP11-347C12.1, CACNA1C,
GUSBP9, CROCCP3, HOXB3, SEMA4C, ZBTB46, OBSCN, TRAPPC12, L3MBTL1, KAT6B, PPP1R13B, HYDIN, RP11-974F13.5, TMTC2, RASA4, GOLGA6L9, CDK10, ARMCX4, HEXD, IQCN, SPTLC3, IFT140, CHKB, MEIS2, BOC, PRDM11,
ZNF558, NPAS3, PACS2, MEIS1, ZNF83, GSTO2, TMEM198B, PRRT2, NFATC4, ANKS3, NBPF10, SLTM, SLIT3, WTIP, EVL, ADAMTS10, DPP6, SLC38A9, ZKSCAN1, DNAH10OS, ZNF500, SOBP, EXD3, MATCAP1, SPACA6,
ZNF385C, MAN2C1, MPHOSPH8, ITGA8, INTU, MLLT6, DMPK, POLI, RGS12, ZNF471, TEN1-CDK3, NUMA1, WASH2P, DYNC2I1, ZSCAN1, DENND2A, CCDC57, PAX2, WASH6P, EFS, CFAP70, LTBP3, CCZ1B, SYNGAP1, RP11-216M21.1,
OR6V1, MAGI2, ABCD4, RP11-1212A22.4, CASP9, AHSA2P, DACT3, PHYKPL, DENND6B, ADAM33, SLC35E2B, DNAAF9, CLXN, TSNARE1, PKD1, ZNF609, CACNA1G, BAZ2B, AMY2B, DNMT3A, FAM13B, SIDT2, FGGY, ZNF611, RRN3P3,
RYR3, GTF2IRD2, HYDIN2, PLXNB1, FRMD4A, ZNF276, FBXW4, DLG4, ACSF3, HOXD9, RP11-726G1.1, CCT6A3P, EBF4, SDHAP1, MTRFR, HOXB5, PLEKHG2, PINLYP, FHIP2B, ACOT11, NOVA1, CFAP251, LRCH3, AC009336.19, RTL5,
RP11-231C14.4, ACACB, PHF21A, ZNF429, GS1-124K5.10, HMBOX1, CYP27C1, UPF3A, LENG8, EGFL8, AGER, LCAT, N4BP2L1, CYTH2, GIGYF1, SH2B1, NPIPB4, CCDC154, UBAP1L, CTD-2554C21.2, NPIPB11, TSC2, SOCS5P2, EFHC1, ZNF559,
SPATA6, FBN3, RGL2, SLC22A17, NUTM2D, DNAI4, WDR59, SCART1, ARHGEF9, GAD2, RP11-497H16.7, GGA1, DTX3, EMILIN1, CCNL2, EPC1, IL11RA, FAM228B, NOL4L, ANKS1B, ZNF280D, PCGF3, PI4KAP2, NBPF19, ZACN,
ZNF814, MIB2, TMEM91, DIS3L2, KATNIP, CBFA2T2, ZNF333, PCBP4, CARF, ZMAT1, PLEKHG4B, ZNF362, WDR86, ACCS, EHMT1, AP3B2, SLC2A11, PNPLA7, FAM193B, SZT2, COG7, DMAC2L, MROH7, ANKRD12, ZNF154,
JUND, NOX5, ZNF433, MAPK8IP3, CECR7, COL9A1, TPCN2, TNFRSF25, IP6K2, AGAP4, HOXD4, NTRK3, ACVR2A, ODAD1, ZNF266, GOLGA2P5, RABL2B, EFCAB12, ZNF517, FAXDC2, CHRNA7, GTF2IP1, TFDP2, JMJD7-PLA2G4B, LSAMP,
PGM5, TSHZ2, FBXO15, SSBP2, GARNL3, ZFPM2, CXXC4, CCDC30, ARHGEF17, CHMP1B2P, CCDC91, FGFR2, HOXB4, USP6, PRSS50, PTGR3, TCF25, ADGRA2, AC138969.4, KLHL24, PKDCC, NBPF14, ZNF160, ZNF124, ATAT1
